# Neonatal Necrotizing Enterocolitis

Organism: Homo sapiens
Source: Harmonizome dataset DisGeNET Gene-Disease Associations
Set type: disease
Association: gene-disease associations curated from genetic association studies
Measurement: genetic association by data aggregation from genome-wide association and other genetic association studies

Genes (8):
- EPO (erythropoietin)
- GM2A (ganglioside GM2 activator)
- GOT2 (glutamic-oxaloacetic transaminase 2)
- IL6 (interleukin 6)
- MFGE8 (milk fat globule EGF and factor V/VIII domain containing)
- MIF (macrophage migration inhibitory factor)
- TLR4 (toll like receptor 4)
- TNF (tumor necrosis factor)

Link: https://www.disgenet.org/browser/0/1/0/C1442826
